Organism: Homo sapiens
Source: ChEA3 tissue library, lung
Content: genes co-expressed with the factor in samples of this tissue

Co-expressed genes (300):
SSTR2 RFTN2 ZNF445 IRGQ ARHGAP28 BMPR1A ZNF8 ZNF562 GK5 ZNF426 ZNF844 AGO3 ABCC9 KCNB1 RPS6KA5 REV3L ZNF519 C15orf40 RGMA ACOT11 CCDC122 ZNF793 TBC1D32 ZNF667 CYB5R5
RP11-307A17.2 ASB3 ZNF891 EYS USP33 GYG2P1 WTIP ZNF493 ZSCAN30 ABRAXAS1 ASPA NIBAN3 PCDHA4 L2HGDH ZKSCAN3 CCDC125 RP11-10O17.1 MTRFR SLC35E3 AL023806.1 ZNF124 ZNF471 ZNF670-ZNF695 ZNF506 MCF2L2
ADAMTSL3 C2CD3 UNC80 CLN5 PGM5P2 ZC3H11D KIAA1328 ZNF280D SCD5 GNRHR2 BLOC1S6 GADL1 KCNJ6 DNM1P51 KPNA5 ZNF264 HTN1 SULT1B1 MGAT4C HERC2P8 MYLK3 C4orf36 SHC4 TMEM182 CA5A
KIR3DX1 LRRTM4 INTU TMEM212 CRYBB2P1 HERC2P5 ORC4 CCDC30 MED9 PPIP5K2 SSBP2 TTC7B FTO MIPOL1 NEGR1 FAM221A TYRO3 FSIP2 LDHAL6CP ATP9B ERVW-1 RDH16 FAM228B RASEF ADCY2
ALG11 TMEM45A RP11-192H23.4 PEAK1 CFAP69 TBC1D8B KLHL33 CECR7 RP1-76C18.1 OPHN1 SHPRH TCTN1 AC008072.1 LCLAT1 CYSLTR1 FAM241A ZNF788P TSSC2 GLIPR1L2 STK33 FRK DPY19L2P2 BBS5 METTL21A GSG1
UNC13C MAB21L3 CFAP54 ZNF37BP RP11-153M7.3 TCEANC2 PACRGL CCDC90B ZNF621 RP11-536C10.3 CYP3A5 POTEC INO80C LRRC57 WDPCP CCDC169 COL28A1 PDE6A APOL4 RP11-308D16.2 SLC38A9 ATP10B ZNF766 DBT SRD5A1
TAF8 RP11-9J18.1 USP6 OR4A14P FER ZNF850 ZNF383 ACSM2A UGT8 NOPCHAP1 MYORG ODF2L RP11-47I22.4 EFCAB3 SCAND2P SPTLC3 CSPG4P12 ABCA9 C4BPB ZNF556 CES3 REXO1L1P AP002962.1 XKR9 B4GALNT2
ZNF765 GPALPP1 PDE12 LINC02898 NEDD4 NOS1 RPAP2 RAD51D FGF13 MROH7 CYB5R4 ZNF785 CHRNA7 FAM47E SPINK9 NXNL2 SLCO1A2 CT476828.20 SPATA6L HINFP MTAP SACK1F RP11-74M13.4 RP11-402K9.1 AC008565.1
EPPIN PUS7L HELB TCAF2 SCART1 ACBD7 FBXO15 RP5-1000K24.2 CYP46A1 CHST12 CNKSR3 NANOG ZNF780A CT476828.21 CT476828.5 CCDC144A CAPS2 IGFL4 RP1L1 PTCHD4 UTS2B MBD5 PARP15 OPRM1 DDHD1
GABRG3 STK3 RP11-526A4.1 SFT2D2 HTRA4 SERPINA10 SHISA9 DUX4L19 OPRD1 PKD1L2 KALRN LARGE1 TPH2 XKR4 ZBTB8B KCNK6 GALR1 SLC22A25 SLC27A5 USH2A FERRY3 TBCK KATNAL2 VASH2 SLC7A14
ZNF713 MORC4 SPP2 RP11-111M22.2 XPNPEP3 CTD-2554C21.2 SKINT1L PATE4 DUX4L26 GRIN2B FOXD4L5 ANKRD20A8P ZNF429 TRIM73 SOX6 ZNF677 REDIC1 GTF2IP13 ZDHHC15 CACNB4 ZNF480 ANKRD20A3P ADAM32 ATXN3 RP11-455G16.1
KCNC4 TTL ADH4 MYO15A YIPF4 TEX9 CFAP92 COX18 RP11-432M8.5 HYKK KIAA2012 POTEI TBC1D29P AC008132.13 DCHS2 TTC34 CHP2 GSTM2 CFAP97D1 GOLGA8F SLC9A4 TIGD1 GFOD2 AL136097.1 NNT

Transcription factor: TFDP2 (transcription factor Dp-2)
